IQCD (Homo sapiens): relations recorded in curated interaction databases

IQCD interacts with EZH2 (BioGRID) [PMID 27634302]; H3-4 (IntAct/BioGRID) [PMID 30021884]; SUZ12 (BioGRID) [PMID 27634302]; TACC3 (IntAct/BioGRID) [PMID 32296183]; TNNC1 (BioGRID) [PMID 33961781].
IQCD is in a complex with CCDC65 (IntAct) [PMID 14681455, 37258679]; DRC1 (IntAct) [PMID 14681455, 37258679]; DRC3 (IntAct) [PMID 14681455, 37258679]; DRC7 (IntAct) [PMID 14681455, 37258679]; EFCAB2 (IntAct) [PMID 14681455, 37258679]; FBXL13 (IntAct) [PMID 14681455, 37258679]; GAS8 (IntAct) [PMID 14681455, 37258679]; IQCA1 (IntAct) [PMID 14681455, 37258679]; IQCG (IntAct) [PMID 14681455, 37258679]; TCTE1 (IntAct) [PMID 14681455, 37258679].